Transcription factor: FOXR1 (forkhead box R1)
Species: Homo sapiens
Database: ChEA3 tissue library, retina
Content: genes co-expressed with the factor in samples of this tissue

Co-expressed genes (300):
RP5-884C9.3, RP4-612B18.3, RP11-302F12.4, RP11-281O15.2, RP11-375N9.2, MTND3P12, CENPUP2, RP11-74M13.5, RP1-128M12.3, OR2J3, RP11-187E13.3, ZACNP1, SASH3, OR10AB1P, OR2V2, SLC6A21P, APOOP2, CTA-313A17.5, EIF4A2P5, RP11-529G21.3, FGF6, OR1X1P, SIGLEC21P, RP11-366M4.18, MTCO2P32,
AC018880.1, TRAV4, GU182343.1, OR13D2P, RP11-19P22.6, RP11-793H4.1, XAGE1A, U82671.8, VN1R40P, AC005626.3, IGHVIII-26-1, RP11-436P7.1, FAM166AP9, AC011233.2, RP11-397K18.1, OR1X5P, RP11-453O22.1, RP5-1024G6.9, CTB-83J4.3, RP3-378P9.1, S100A12, RP11-109F19.1, SPANXN5, OR7E163P, IGKV3-25,
OR1A1, RP11-275N1.3, RP3-377O6.2, AC093084.1, RP5-859I17.3, RP11-622A1.1, MAS1LP2, OR2L2, LILRP2, PRELID3BP2, AC007967.4, HLA-DQB3, IGHVII-49-1, RP11-272G22.1, RP11-325L12.3, USP9YP6, AC092570.4, NOTCH2P1, CDY14P, CDY23P, RP11-536C10.19, OR4A21P, CTB-23I7.3, RP11-245G13.1, OR2AS2P,
CDY20P, OR5H2, TRAV35, MTCO2P23, RFPL4AP6, RP11-193H5.9, OR2W5, AZGP1P1, MTND1P30, RP11-294C11.7, OR8B3, KRT18P35, CTA-125H2.3, OR1I1, CES1P2, OR4A6P, MTCO1P54, RPL12P36, OR10V1, DEFB136, RP11-670N15.2, RP11-137D19.1, RP13-644M16.4, FAM197Y1P, MTND3P24,
ATP5MGP5, CTD-3093B17.2, RP11-370P15.1, HMGB1P18, NUTF2P8, RP11-762J3.1, OR5H7P, TRBV7-6, OR4R3P, TRIM51DP, TRGJP1, DNAJA1P1, TULP3P1, TNP1, MTND6P33, NDUFB4P7, CLUHP11, AC018892.8, MTCO2P33, HMGB1P38, RPL21P66, TSPAN16, RP11-512N21.1, ABCB10P1, PRG3,
RAB11AP2, RP11-115A15.4, AC092638.2, RP3-340H11.2, AC009263.2, OR5BA1P, RP11-344G13.2, CTD-3073N11.5, CALR4P, RP11-332E19.1, ACCSL, RP11-419L20.2, OR7E37P, CTSLP8, SAP18P1, AC098817.5, VN1R79P, GP9, AC012075.1, OSBPL9P1, RPL12P46, AP000351.4, KRTAP19-9P, SSX14P, NPM1P51,
BPIFB2, MTND4LP18, RP11-603B13.1, OR13Z2P, TAS2R41, FXNP1, RP3-491M17.1, OR7E87P, AK6P1, AL591704.9, GRPEL2P3, RP11-184I16.3, TRAV10, DDX43P2, MRPS36P5, PUDPP1, RNF19BPX, RP11-585K6.2, AE000659.41, RP11-101B14.4, MEP1AP4, CTD-2593A12.3, RP11-432M8.20, RFPL4AP7, RP11-651H2.1,
RNASE12, RP11-80F22.16, KRT84, IFNL1, TACC1P1, RPIAP1, RP11-1267H10.4, OR52A5, HMGN2P31, RAC1P6, TMCC1P1, HNRNPA1P51, OR5AN1, RP11-360A9.3, RP11-552J9.11, RP11-513D4.3, RP11-359H3.4, OR2AH1P, GOLGA6L11P, TOMM22P1, OR5M12P, RP11-241N4.2, IGKV3D-11, RP11-638D14.1, OR5AK1P,
SLC25A41, CLECL1, RP11-766F14.2, RP11-578F21.6, OR14K1, AC008984.7, BPIFA2, KB-1572G7.4, RP11-25C15.1, AC009500.2, BX682235.1, OR6R1P, RP11-74M13.6, TXNP5, OR8H3, SNURFL, RP11-513D4.1, TRBV5-2, RP11-18B3.3, RAC1P3, AF003529.2, UGT2B25P, IGKV2D-24, RP11-692E14.1, IL9RP2,
GEMIN2P1, RP1-272E8.2, OR56B2, RP11-200A13.1, RPS29P28, OR6C5P, TREML4, RP13-77O11.12, RP11-20B24.3, OR2AS1P, IFNA4, LARP7P1, H2BC1, SLC35G4, RP11-432M8.1, SDR42E1P4, AC011999.1, PPBP, HNF4GP1, SLC67A1-AS, MED15P7, GAS2L2, PRSS3P1, AP000648.3, RP11-759F5.1,
CPN1, IGLVVI-25-1, CTD-2200P10.3, AC092106.2, RP4-666O22.3, QTRT1P1, OR1L6, KRTAP20-2, OR2M1P, PAX4, USP17L18, AC005014.5, BMX, OR5K4, RP5-901A4.4, SNRPCP3, WBP1LP1, RP11-356M17.1, FANCD2P2, OR10J6P, NDUFB4P11, AQP2, RP11-267C16.2, TRBV21OR9-2, OR8U3,
RP11-362B23.1, MTND4P19, ZNF683, TRAJ58, RP11-744K17.8, IGKV2OR2-1, RP4-630C24.1, IGKV3OR22-2, RP11-403I13.9, DPRXP3, DEFB121, CTD-2057J6.1, LIPN, OR2T29, MS4A6E, SFTA2, MTCO1P35, RPL7L1P3, RP11-529O20.2, CYP3A54P, SPATA16, OR9S24P, OR13C5, NKG7, RP11-497J7.4
